AMP salvage
Candidozyma auris, Gene Ontology annotations

The chemical reactions and pathways resulting in the formation of adenosine monophosphate (AMP) from derivatives of it (either adenine, ADP or adenosine 3',5'-bisphosphate) without de novo synthesis.

Identifier: GO:0044209
Synonyms: adenosine monophosphate salvage; AMP biosynthetic process via salvage pathway
Parent terms: is a AMP biosynthetic process; is a purine ribonucleotide salvage
Aspect: biological process
Evidence codes: IEA electronic annotation

Genes annotated directly (1):
- B9J08_003860: acts upstream of or within, IEA
